Organism: Homo sapiens
Source: Enrichr library GeDiPNet 2023
Set type: genes associated with a disease
Resource: http://gedipnet.bicnirrh.res.in/

Genes (15):
- ABCA12 (ATP binding cassette subfamily A member 12)
- ALOX12B (arachidonate 12-lipoxygenase, 12R type)
- ALOXE3 (arachidonate epidermal lipoxygenase 3)
- CERS3 (ceramide synthase 3)
- CYP4F22 (cytochrome P450 family 4 subfamily F member 22)
- EBP (EBP cholestenol delta-isomerase)
- ELOVL4 (ELOVL fatty acid elongase 4)
- IL2RB (interleukin 2 receptor subunit beta)
- LIPN (lipase family member N)
- NSDHL (NAD(P) dependent 3-beta-hydroxysteroid dehydrogenase NSDHL)
- PNPLA1 (patatin like domain 1, omega-hydroxyceramide transacylase)
- ST14 (ST14 transmembrane serine protease matriptase)
- STS (steroid sulfatase)
- SULT2B1 (sulfotransferase family 2B member 1)
- TGM1 (transglutaminase 1)

Gene list: Ichthyosis Congenita
